# developmental and epileptic encephalopathy

Organism: Rattus norvegicus
Source: Alliance of Genome Resources disease annotations
Evidence codes: IEA electronic annotation

An electroclinical syndrome characterized by epileptiform activity and at least one other pathology that together contribute to cognitive and behavioral impairments including developmental delay or regression with onset anywhere from birth to adulthood.

Associated genes (24):
- Mx1 (MX dynamin like GTPase 1): implicated via orthology, IEA based on VPS1 (Sce)
- Neurod6 (neuronal differentiation 6): implicated via orthology, IEA based on cnd-1 (Cel)
- Neurod2 (neuronal differentiation 2): implicated via orthology, IEA based on cnd-1 (Cel)
- Stxbp1 (syntaxin binding protein 1): implicated via orthology, IEA based on STXBP1 (Hsa), unc-18 (Cel)
- Kcnb1 (potassium voltage-gated channel subfamily B member 1): implicated via orthology, IEA based on kcnb1 (Dre)
- Neurod1 (neuronal differentiation 1): implicated via orthology, IEA based on cnd-1 (Cel)
- Fars2 (phenylalanyl-tRNA synthetase 2, mitochondrial): implicated via orthology, IEA based on PheRS-m (Dme)
- Pnpo (pyridoxamine 5'-phosphate oxidase): implicated via orthology, IEA based on pnpo (Dre)
- Gnao1 (G protein subunit alpha o1): implicated via orthology, IEA based on goa-1 (Cel)
- Pigk (phosphatidylinositol glycan anchor biosynthesis, class K): implicated via orthology, IEA based on Pigk (Mmu)
- Stxbp2 (syntaxin binding protein 2): implicated via orthology, IEA based on unc-18 (Cel)
- Kcnq5 (potassium voltage-gated channel subfamily Q member 5): implicated via orthology, IEA based on kqt-1 (Cel)
- Kcnq2 (potassium voltage-gated channel subfamily Q member 2): implicated via orthology, IEA based on kqt-1 (Cel)
- Strada (STE20 related adaptor alpha): implicated via orthology, IEA based on strada (Dre)
- Kcnq3 (potassium voltage-gated channel subfamily Q member 3): implicated via orthology, IEA based on kqt-1 (Cel)
- Neurod4 (neuronal differentiation 4): implicated via orthology, IEA based on cnd-1 (Cel)
- Tmem63b (transmembrane protein 63B): implicated via orthology, IEA based on TMEM63B (Hsa)
- Scn7a (sodium voltage-gated channel alpha subunit 7): implicated via orthology, IEA based on scn1lab (Dre)
- Scn1a (sodium voltage-gated channel alpha subunit 1): implicated via orthology, IEA based on scn1lab (Dre)
- Scn2a (sodium voltage-gated channel alpha subunit 2): implicated via orthology, IEA based on scn1lab (Dre)
- Kcnc1 (potassium voltage-gated channel subfamily C member 1): implicated via orthology, IEA based on Kcnc1 (Mmu)
- Scn9a (sodium voltage-gated channel alpha subunit 9): implicated via orthology, IEA based on scn1lab (Dre)
- Scn3a (sodium voltage-gated channel alpha subunit 3): implicated via orthology, IEA based on scn1lab (Dre)
- Cdkl5 (cyclin-dependent kinase-like 5): implicated via orthology, IEA based on cdkl5 (Dre)

Further genes annotated to more specific terms (131):
- Aars1 (alanyl-tRNA synthetase 1)
- Actl6b (actin-like 6B)
- Adam22 (ADAM metallopeptidase domain 22)
- Alg13 (ALG13, UDP-N-acetylglucosaminyltransferase subunit)
- Ap3b2 (adaptor related protein complex 3 subunit beta 2)
- Arhgef9 (Cdc42 guanine nucleotide exchange factor 9)
- Arv1 (ARV1 fatty acid homeostasis modulator)
- Arx (aristaless related homeobox)
- Atp1a2 (ATPase Na+/K+ transporting subunit alpha 2)
- Atp1a3 (ATPase Na+/K+ transporting subunit alpha 3)
- Atp6v0a1 (ATPase H+ transporting V0 subunit a1)
- Atp6v1a (ATPase H+ transporting V1 subunit A)
- Baiap2 (BAR/IMD domain containing adaptor protein 2)
- Cacna1a (calcium voltage-gated channel subunit alpha1 A)
- Cacna1e (calcium voltage-gated channel subunit alpha1 E)
- Cacna2d1 (calcium voltage-gated channel auxiliary subunit alpha2delta 1)
- Cad (carbamoyl-phosphate synthetase 2, aspartate transcarbamylase, and dihydroorotase)
- Cdk19 (cyclin-dependent kinase 19)
- Cdk8 (cyclin-dependent kinase 8)
- Celf2 (CUGBP, Elav-like family member 2)
- Chd2 (chromodomain helicase DNA binding protein 2)
- Cnpy3 (canopy FGF signaling regulator 3)
- Cplx1 (complexin 1)
- Cux2 (cut-like homeobox 2)
- Cyfip2 (cytoplasmic FMR1 interacting protein 2)
- Dalrd3 (DALR anticodon binding domain containing 3)
- Dennd5a (DENN domain containing 5A)
- Depdc5 (DEP domain containing 5, GATOR1 subcomplex subunit)
- Dmxl2 (Dmx-like 2)
- Dnm1 (dynamin 1)
- Dock7 (dedicator of cytokinesis 7)
- Eef1a1 (eukaryotic translation elongation factor 1 alpha 1)
- Eef1a1-ps15 (eukaryotic translation elongation factor 1 alpha 1, pseudogene 15)
- Eef1a1l1 (eukaryotic translation elongation factor 1 alpha 1 like 1)
- Eef1a2 (eukaryotic translation elongation factor 1 alpha 2)
- Fbxo28 (F-box protein 28)
- Fgf10 (fibroblast growth factor 10)
- Fgf12 (fibroblast growth factor 12)
- Fgf13 (fibroblast growth factor 13)
- Fgf16 (fibroblast growth factor 16)
- Fgf22 (fibroblast growth factor 22)
- Fgf3 (fibroblast growth factor 3)
- Fgf5 (fibroblast growth factor 5)
- Fgf6 (fibroblast growth factor 6)
- Fgf7 (fibroblast growth factor 7)
- Frrs1l (ferric-chelate reductase 1-like)
- Fzr1 (fizzy and cell division cycle 20 related 1)
- Gabbr2 (gamma-aminobutyric acid type B receptor subunit 2)
- Gabra1 (gamma-aminobutyric acid type A receptor subunit alpha 1)
- Gabra2 (gamma-aminobutyric acid type A receptor subunit alpha 2)
- Gabra5 (gamma-aminobutyric acid type A receptor subunit alpha 5)
- Gabrb1 (gamma-aminobutyric acid type A receptor subunit beta1)
- Gabrb2 (gamma-aminobutyric acid type A receptor subunit beta 2)
- Gabrb3 (gamma-aminobutyric acid type A receptor subunit beta 3)
- Gabrg2 (gamma-aminobutyric acid type A receptor subunit gamma 2)
- Gad1 (glutamate decarboxylase 1)
- Gls (glutaminase)
- Gls2 (glutaminase 2)
- Glul (glutamate-ammonia ligase)
- Got2 (glutamic-oxaloacetic transaminase 2)
- Got2-ps6 (glutamic-oxaloacetic transaminase 2, pseudogene 6)
- Grin1 (glutamate ionotropic receptor NMDA type subunit 1)
- Grin2b (glutamate ionotropic receptor NMDA type subunit 2B)
- Grin2d (glutamate ionotropic receptor NMDA type subunit 2D)
- Guf1 (GTP binding elongation factor GUF1)
- Hap1 (huntingtin-associated protein 1)
- Hcn1 (hyperpolarization-activated cyclic nucleotide-gated potassium channel 1)
- Hid1 (HID1 domain containing)
- Hnrnpu (heterogeneous nuclear ribonucleoprotein U)
- Itpa (inosine triphosphatase)
- Kcna2 (potassium voltage-gated channel subfamily A member 2)
- Kcnc2 (potassium voltage-gated channel subfamily C member 2)
- Kcnh5 (potassium voltage-gated channel subfamily H member 5)
- Kcnt1 (potassium sodium-activated channel subfamily T member 1)
- Kcnt2 (potassium sodium-activated channel subfamily T member 2)
- Lgi1 (leucine-rich, glioma inactivated 1)
- Mast3 (microtubule associated serine/threonine kinase 3)
- Mdga2 (MAM domain containing glycosylphosphatidylinositol anchor 2)
- Mdh1 (malate dehydrogenase 1)
- Mdh2 (malate dehydrogenase 2)
- Napb (NSF attachment protein beta)
- Necap1 (NECAP endocytosis associated 1)
- Nsf (N-ethylmaleimide sensitive factor, vesicle fusing ATPase)
- Ntrk2 (neurotrophic receptor tyrosine kinase 2)
- Pacs2 (phosphofurin acidic cluster sorting protein 2)
- Pars2 (prolyl-tRNA synthetase 2, mitochondrial)
- Pcdh19 (protocadherin 19)
- Phactr1 (phosphatase and actin regulator 1)
- Piga (phosphatidylinositol glycan anchor biosynthesis, class A)
- Pigb (phosphatidylinositol glycan anchor biosynthesis, class B)
- Pigp (phosphatidylinositol glycan anchor biosynthesis, class P)
- Pigq (phosphatidylinositol glycan anchor biosynthesis, class Q)
- Pigs (phosphatidylinositol glycan anchor biosynthesis, class S)
- Plcb1 (phospholipase C beta 1)
- Pnkp (polynucleotide kinase 3'-phosphatase)
- Ppp3ca (protein phosphatase 3 catalytic subunit alpha)
- Rhobtb1 (Rho-related BTB domain containing 1)
- Rhobtb2 (Rho-related BTB domain containing 2)
- Rnf13 (ring finger protein 13)
- Scn10a (sodium voltage-gated channel alpha subunit 10)
- Scn11a (sodium voltage-gated channel alpha subunit 11)
- Scn1b (sodium voltage-gated channel beta subunit 1)
- Scn4a (sodium voltage-gated channel alpha subunit 4)
- Scn5a (sodium voltage-gated channel alpha subunit 5)
- Scn8a (sodium voltage-gated channel alpha subunit 8)
- Sik1 (salt-inducible kinase 1)
- Slc12a5 (solute carrier family 12 member 5)
- Slc13a5 (solute carrier family 13 member 5)
- Slc1a2 (solute carrier family 1 member 2)
- Slc25a12 (solute carrier family 25 member 12)
- Slc25a22 (solute carrier family 25 member 22)
- Slc32a1 (solute carrier family 32 member 1)
- Slc35a2 (solute carrier family 35 member A2)
- Slc38a3 (solute carrier family 38, member 3)
- Smc1a (structural maintenance of chromosomes 1A)
- Snap25 (synaptosome associated protein 25)
- Snf8 (SNF8 subunit of ESCRT-II)
- Sptan1 (spectrin, alpha, non-erythrocytic 1)
- St3gal3 (ST3 beta-galactoside alpha-2,3-sialyltransferase 3)
- Sv2a (synaptic vesicle glycoprotein 2a)
- Synj1 (synaptojanin 1)
- Szt2 (SZT2 subunit of KICSTOR complex)
- Tbc1d24 (TBC1 domain family, member 24)
- Trak1 (trafficking kinesin protein 1)
- Trak2 (trafficking kinesin protein 2)
- Uba5 (ubiquitin-like modifier activating enzyme 5)
- Ufsp2 (UFM1-specific peptidase 2)
- Ugdh (UDP-glucose 6-dehydrogenase)
- Ugp2 (UDP-glucose pyrophosphorylase 2)
- Wwox (WW domain-containing oxidoreductase)
- Ywhag (tyrosine 3-monooxygenase/tryptophan 5-monooxygenase activation protein, gamma)

Identifier: DOID:0112202
Parent terms: is a electroclinical syndrome
Child terms with annotated genes: developmental and epileptic encephalopathy 111 (1); developmental and epileptic encephalopathy 112 (1); developmental and epileptic encephalopathy 113 (1); developmental and epileptic encephalopathy 114 (1); developmental and epileptic encephalopathy 115 (1); developmental and epileptic encephalopathy 120 (1); developmental and epileptic encephalopathy 121 (1); developmental and epileptic encephalopathy 122 (1); developmental and epileptic encephalopathy 9 (1); developmental and epileptic encephalopathy 118 (1); congenital disorder of glycosylation type IIm (1); developmental and epileptic encephalopathy 64 (2); developmental and epileptic encephalopathy 31B (1); developmental and epileptic encephalopathy 96 (1); developmental and epileptic encephalopathy 109 (1); developmental and epileptic encephalopathy 6B (1); developmental and epileptic encephalopathy 85 (1); developmental and epileptic encephalopathy 90 (1); developmental and epileptic encephalopathy 95 (1); developmental and epileptic encephalopathy 97 (1); developmental and epileptic encephalopathy 98 (1); developmental and epileptic encephalopathy 99 (1); developmental and epileptic encephalopathy 100 (1); developmental and epileptic encephalopathy 101 (1); developmental and epileptic encephalopathy 102 (1); developmental and epileptic encephalopathy 103 (1); developmental and epileptic encephalopathy 104 (1); developmental and epileptic encephalopathy 105 (1); developmental and epileptic encephalopathy 106 (1); developmental and epileptic encephalopathy 107 (1); developmental and epileptic encephalopathy 108 (1); developmental and epileptic encephalopathy 110 (1); developmental and epileptic encephalopathy 116 (1); multiple congenital anomalies-hypotonia-seizures syndrome 2 (1); developmental and epileptic encephalopathy 8 (1); developmental and epileptic encephalopathy 56 (1); developmental and epileptic encephalopathy 55 (1); developmental and epileptic encephalopathy 57 (1); developmental and epileptic encephalopathy 58 (1); developmental and epileptic encephalopathy 59 (1); developmental and epileptic encephalopathy 39 (1); developmental and epileptic encephalopathy 18 (1); developmental and epileptic encephalopathy 15 (1); developmental and epileptic encephalopathy 23 (1); developmental and epileptic encephalopathy 32 (1); developmental and epileptic encephalopathy 38 (1); developmental and epileptic encephalopathy 54 (1); developmental and epileptic encephalopathy 50 (1); developmental and epileptic encephalopathy 62 (1); developmental and epileptic encephalopathy 11 (1); Dravet syndrome (11); developmental and epileptic encephalopathy 44 (1); developmental and epileptic encephalopathy 47 (9); developmental and epileptic encephalopathy 63 (1); developmental and epileptic encephalopathy 40 (1); developmental and epileptic encephalopathy 45 (1); developmental and epileptic encephalopathy 24 (1); developmental and epileptic encephalopathy 65 (1); developmental and epileptic encephalopathy 19 (1); developmental and epileptic encephalopathy 60 (1)
